# left branch of atrioventricular bundle

Organism: Mus musculus
Source: Alliance of Genome Resources curated wild-type expression
Aspect: anatomical structure

Genes expressed here (4):
- Cpne5 (copine V): (TS28, immunohistochemistry) PMID:31284824
- Igfbp5 (insulin-like growth factor binding protein 5): (TS28, immunohistochemistry) PMID:31284824
- Slc8a1 (solute carrier family 8 (sodium/calcium exchanger), member 1): (TS28, RNA in situ) PMID:12502569
- Smoc2 (SPARC related modular calcium binding 2): (TS28, immunohistochemistry) PMID:31284824

Identifier: EMAPA:37358
Parent terms: part of atrioventricular bundle
